Disease: brain small vessel disease 6 with leukoencephalopathy
Species: Homo sapiens
Database: GenCC gene-disease validity submissions
Identifier: MONDO:0980711

Genes (1):
- CTSA (cathepsin A): supportive (autosomal dominant, Orphanet) PMID:31177426
